GO term: regulation of leukocyte migration
Species: Homo sapiens
Database: Gene Ontology annotations
Description: Any process that modulates the frequency, rate, or extent of leukocyte migration.
Identifier: GO:0002685
Synonyms: regulation of immune cell migration; regulation of leucocyte migration
Parent terms: is a regulation of immune system process; is a regulation of cell migration
Regulates: regulates leukocyte migration
Child terms with annotated genes: negative regulation of leukocyte migration (47); positive regulation of leukocyte migration (141); regulation of leukocyte chemotaxis (116); regulation of cellular extravasation (37); regulation of mononuclear cell migration (137); regulation of neutrophil migration (41); regulation of eosinophil migration (4)
Aspect: biological process
Evidence codes: IEA electronic annotation; ISS sequence or structural similarity

Genes annotated directly (2):
- CXCR3 (C-X-C motif chemokine receptor 3): involved in, IEA
- ANXA1 (annexin A1): involved in, ISS; IEA

Further genes annotated to more specific terms (207):
SWAP70 ICAM1 GREM1 CD300A THY1 THBS4 MRGPRX2 TNFRSF14 GPR15LG JAM2 IL6R CCL2 TNF DAPK2 RIN3 CCR1 SPNS2 TNFAIP6 CCL5 VEGFD CCL3 NINJ1 ST3GAL4 F7 TRPV4
EDN3 RAC1 MDK DEFB131A ADAM8 JAM3 KLRK1 DDT P4HB LGMN CCL25 DSG4 CD81 MSN CD9 SELE MADCAM1 FADD TACR1 ABL1 C1QBP SELP BMP5 NCKAP1L HMOX1
OXSR1 MAPK3 CMKLR1 XG VEGFC ANO6 CCN3 C5 BST1 PTGER4 ITGA2 RHOA S100A14 RAC2 PTN THBS1 ABL2 PLA2G7 AKIRIN1 CCL20 ELANE DUSP1 CCL8 ASCL2 APOD
PTK2B TGFB1 F2RL1 TMEM102 PLVAP CHST4 ADAM17 EMILIN1 PDGFD NBL1 MSTN VEGFA NEDD9 DPP4 CCL19 CXCL17 STK10 LRCH1 AIRE LGALS3 CSF1R CCL28 CD200R1 GAS6 LYN
FPR2 CCR2 SLIT2 C5AR1 C3AR1 HOXA7 TIRAP RIPK3 CXCL13 RTN4 SPN EDN1 CD69 ADTRP MPP1 S100A7 ITGB3 AIF1 CX3CL1 LGALS9 TNFSF18 CAMK1D CSF1 CXCL8 PGF
LGALS9B CALR ITGA2B MIF SLC8B1 VEGFB MIR223 STK39 EDN2 AKT1 CD74 RIPOR2 ITGA4 IL12A GCSAML LYVE1 FUT7 TNFRSF18 XCL1 BCR APP P2RX4 SERPINE1 CD99 IL6
PYCARD MIR24-1 MIR146A PERP DOCK8 CREB3 SPI1 DNM1L MYO1F GCSAM WNK1 CCR6 ZP3 MMP14 CCL21 AGER FUT9 PADI2 LGALS9C PTK2 TREM2 CCL4 PLCB1 CX3CR1 CD47
ZNF580 P2RY12 WNT5A BDKRB1 WASL ADAM10 CHST2 GCNT1 C5AR2 RARRES2 IL34 CCL1 FUT4 MIA3 MAPK1 MCU GDF15 CXCL10 HMGB1 CD200 SLAMF8 MIR128-1 IL23A CCR7 CXCL12
MOSPD2 CCL7 STAP1 IL33 MTUS1 DEFB124 IL27RA
